positive regulation of smooth muscle contraction (GO:0045987)
Caenorhabditis elegans, WormEnrichr library Coexpression Predicted GO Biological Process 2018

Set type: genes predicted for the term from their co-expression with genes already linked to it

Genes (159):
lam-1, emb-9, F43B10.1, jac-1, spe-55, ant-1.3, slo-1, unc-73, phy-2, wht-8, uig-1, fer-1, F41G3.5, rrc-1, unc-29, jmjd-3.1, atgp-1, K09B11.5, T06C10.3, frk-1, Y38H8A.4, ptp-3, T25B9.5, kin-26, apa-2,
F36H12.9, gcy-12, ZC581.7, set-30, kin-5, ZC581.2, F25F2.1, vab-10, C49C8.1, acl-13, let-805, syd-2, C14B9.2, K06H7.8, ttbk-2.1, egl-19, eps-8, pxn-2, T05A7.6, klc-2, dys-1, T11F8.4, alg-3, unc-82, H05L14.1,
dlg-1, Y92H12A.2, nhx-8, unc-70, C38H2.2, C27D6.11, B0218.5, ttbk-2.2, unc-36, unc-52, F26A1.3, madd-2, glo-4, C06A8.6, wht-5, ttbk-8.2, gsp-3, alp-1, alg-4, T19D12.5, mrp-1, Y52D5A.2, dep-1, bre-1, kin-21,
shn-1, ZK622.1, C50F4.10, clp-6, kin-24, unc-83, blmp-1, ZK354.6, K07A3.3, K11C4.1, acy-3, zoo-1, sup-12, C10G11.8, ZC190.4, ttbk-8.1, F22B3.8, let-268, T21G5.1, W06F12.3, M7.7, lam-2, R11E3.1, W02B12.12, bicd-1,
syg-2, syg-1, ZK666.8, pck-3, jph-1, let-2, sup-37, plx-2, mup-2, ajm-1, vab-19, grdn-1, nid-1, cyc-2.2, spe-15, cdc-25.4, gskl-2, F59A3.8, nhl-1, unc-44, frm-3, F57B9.8, acdh-8, C27D8.1, grh-1,
sma-1, R13H9.6, unc-68, C55B7.10, C14A4.13, F33D11.7, T04B8.5, B0524.2, pat-2, asd-2, spc-1, spe-10, deb-1, Y69E1A.3, apl-1, F21F3.2, Y116A8C.24, egl-44, fut-8, gsp-4, M05D6.1, T25B9.4, mig-6, hlb-1, F59A6.4,
rnh-1.1, epi-1, tln-1, T15B12.2, C55C3.4, T05F1.8, C34B2.3, unc-96, myo-3
